Transcription factor: ato (atonal)
Organism: Drosophila melanogaster
Source: TFLink, small-scale evidence

Targets (6):
- neur (neuralized): electrophoretic mobility shift assay [REDfly]; PMID 20965965, 30028887
- sens (senseless): electrophoretic mobility shift assay [REDfly]; PMID 14665671, 19004852, 20965965
- ase (asense): electrophoretic mobility shift assay [REDfly]; PMID 20965965, 8324823
- TkR86C (Tachykinin-like receptor at 86C): electrophoretic mobility shift assay [REDfly]; PMID 20965965, 7547478
- dap (dacapo): electrophoretic mobility shift assay [REDfly]; PMID 20965965, 17296729; electrophoretic mobility shift assay [REDfly]; PMID 20965965, 17296729
- ato (atonal): electrophoretic mobility shift assay [REDfly]; PMID 20965965, 15525530
